Organism: Drosophila melanogaster
Source: FlyBase phenotype annotations (phenotypic class, or the anatomical structure affected)

Genes whose perturbation gives this phenotype (27):
- Smurf (SMAD specific E3 ubiquitin protein ligase): Smurf<15C> (rescuable maternal effect) PMID:11703946
- Myo31DF (Myosin 31DF): Myo31DF<L152> PMID:16598258; Myo31DF<L152> PMID:18836316; Myo31DF<souther> PMID:18836316; 2 more
- Syx1A (Syntaxin 1A): Syx1A<Δ229> PMID:11717347
- inv (invected): inv<30> PMID:12175491
- bowl (brother of odd with entrails limited): bowl<1> PMID:11784087; bowl<unspecified> PMID:14568103
- shg (shotgun): shg<R69> PMID:39374304
- sqh (spaghetti squash): sqh<AX3> PMID:39374304
- CycE (Cyclin E): CycE<AR95> PMID:11118880
- hh (hedgehog): hh<21> PMID:11231061
- dpp (decapentaplegic): dpp<hr92> PMID:11231061; dpp<H46> PMID:11231061; dpp<unspecified> PMID:12175491
- otp (orthopedia): otp<GT> PMID:33213520; otp<13064> PMID:33213520; otp<1024> PMID:33213520
- Fas3 (Fasciclin 3): Fas3<A142> PMID:23946443
- Inx2 (Innexin 2): Inx2<G0016> PMID:15047872
- hop (hopscotch): hop<2> (germline clone) PMID:12441298
- Delta (delta): Delta<B2> PMID:12175491
- lin (lines): lin<unspecified> PMID:12117814; lin<unspecified> PMID:14568103; lin<2> PMID:11784087
- vari (varicose): vari<48EP> PMID:23946443
- crb (crumbs): crb<S010409> PMID:11973353
- retn (retained): retn<unspecified> PMID:12175491
- fkh (fork head): fkh<6> PMID:19463947
- N (Notch): N<55e11> PMID:12175491; N<264-39> PMID:12459922
- baz (bazooka): baz<4> PMID:39374304
- wg (wingless): wg<PY40> PMID:11231061; wg<l-12> (heat sensitive) PMID:12441298
- Stat92E (Signal-transducer and activator of transcription protein at 92E): Stat92E<06346> (germline clone) PMID:12441298
- spo (spook): spo<Z339> PMID:16949568
- drm (drumstick): drm<1> PMID:12117814; drm<3> PMID:12117814; drm<6> PMID:12117814; 3 more
- tll (tailless): tll<1> PMID:19463947

Further genes annotated to more specific terms (4):
- fs(1)N (female sterile (1) Nasrat)
- tnc (tenectin)
- byn (brachyenteron)
- stmA (stambha A)

Phenotype: embryonic hindgut
Posterior region of the embryonic gut, posterior to the embryonic midgut. It is divided into 3 domains: small and large intestine and rectum. Border cells separate these three regions.
Identifier: FBbt:00005630
Parent terms: is a hindgut; part of presumptive embryonic/larval digestive system
Child terms with annotated genes: proctodeum (4); embryonic small intestine (3); embryonic large intestine (7); embryonic rectum (1)
